GO term: positive regulation of endocytic recycling
Species: Homo sapiens
Database: Gene Ontology annotations
Description: Any process that activates or increases the frequency, rate or extent of endocytic recycling.
Identifier: GO:2001137
Parent terms: is a positive regulation of intracellular transport; is a regulation of endocytic recycling
Regulates: positively regulates endocytic recycling
Child terms with annotated genes: positive regulation of endosome to plasma membrane protein transport (2)
Aspect: biological process
Evidence codes: IDA direct assay; IEA electronic annotation; IMP mutant phenotype; ISS sequence or structural similarity

Genes annotated directly (6):
- ACTN2 (actinin alpha 2): involved in, IMP (has input KCNN2) PMID:19815520; IEA
- EHD1 (EH domain containing 1): involved in, ISS; IEA
- EHD2 (EH domain containing 2): involved in, ISS; IEA
- EIPR1 (EARP complex and GARP complex interacting protein 1): involved in, IDA PMID:27440922
- PLA2G4E (phospholipase A2 group IVE): involved in, IMP PMID:24413173
- SORL1 (sortilin related receptor 1): involved in, IMP (has input APP) PMID:22621900

Further genes annotated to more specific terms (2):
- AKAP5 (A-kinase anchoring protein 5)
- ZDHHC2 (zDHHC palmitoyltransferase 2)
